MITOCHONDRIAL COMPLEX I DEFICIENCY
Homo sapiens, Enrichr library Jensen DISEASES Curated 2025

Set type: genes associated with a disease
Resource: http://diseases.jensenlab.org/

Genes (34):
- NDUFS6 (NADH:ubiquinone oxidoreductase subunit S6)
- NDUFA11 (NADH:ubiquinone oxidoreductase subunit A11)
- FOXRED1 (FAD dependent oxidoreductase domain containing 1)
- NDUFAF5 (NADH:ubiquinone oxidoreductase complex assembly factor 5)
- NDUFS3 (NADH:ubiquinone oxidoreductase core subunit S3)
- NDUFS2 (NADH:ubiquinone oxidoreductase core subunit S2)
- NDUFAF4 (NADH:ubiquinone oxidoreductase complex assembly factor 4)
- NDUFA9 (NADH:ubiquinone oxidoreductase subunit A9)
- NDUFB9 (NADH:ubiquinone oxidoreductase subunit B9)
- TIMMDC1 (translocase of inner mitochondrial membrane domain containing 1)
- PPA2 (inorganic pyrophosphatase 2)
- NDUFS8 (NADH:ubiquinone oxidoreductase core subunit S8)
- NDUFA1 (NADH:ubiquinone oxidoreductase subunit A1)
- NUBPL (NUBP iron-sulfur cluster assembly factor, mitochondrial)
- NDUFS7 (NADH:ubiquinone oxidoreductase core subunit S7)
- NDUFB3 (NADH:ubiquinone oxidoreductase subunit B3)
- NDUFAF2 (NADH:ubiquinone oxidoreductase complex assembly factor 2)
- NDUFV1 (NADH:ubiquinone oxidoreductase core subunit V1)
- NDUFAF1 (NADH:ubiquinone oxidoreductase complex assembly factor 1)
- TMEM126B (transmembrane protein 126B)
- NDUFS4 (NADH:ubiquinone oxidoreductase subunit S4)
- NDUFB10 (NADH:ubiquinone oxidoreductase subunit B10)
- NDUFAF6 (NADH:ubiquinone oxidoreductase complex assembly factor 6)
- NDUFS1 (NADH:ubiquinone oxidoreductase core subunit S1)
- NDUFB11 (NADH:ubiquinone oxidoreductase subunit B11)
- NDUFA12 (NADH:ubiquinone oxidoreductase subunit A12)
- NDUFAF3 (NADH:ubiquinone oxidoreductase complex assembly factor 3)
- ELAC2 (elaC ribonuclease Z 2)
- NDUFA2 (NADH:ubiquinone oxidoreductase subunit A2)
- NDUFA13 (NADH:ubiquinone oxidoreductase subunit A13)
- ACAD9 (acyl-CoA dehydrogenase family member 9)
- NDUFA10 (NADH:ubiquinone oxidoreductase subunit A10)
- MTFMT (mitochondrial methionyl-tRNA formyltransferase)
- NDUFV2 (NADH:ubiquinone oxidoreductase core subunit V2)
